# optic atrophy 3

Organism: Homo sapiens
Source: Rat Genome Database disease ontology annotations
Evidence codes: EXP inferred from experiment; IAGP association of genotype and phenotype

An optic atrophy characterized by optic atrophy and cataract that has material basis in heterozygous mutation in the OPA3 gene on chromosome 19q13.32.

Genes annotated directly (1):
- OPA3 (outer mitochondrial membrane lipid metabolism regulator OPA3): EXP from CTD; IAGP from ClinVar; IAGP from OMIM; 4 more

Identifier: DOID:0111433
Synonyms: ADOAC; autosomal dominant optic atrophy type 3; OPA3; OPA3, autosomal dominant; optic atrophy 3, autosomal dominant; optic atrophy 3 with cataract
Parent terms: is a autosomal dominant disease; is a cataract; is a Hereditary Optic Atrophies
